# L-leucine transaminase activity

Organism: Homo sapiens
Source: miEAA, miRPathDB GO Molecular function mature

microRNAs (1):
hsa-miR-92b-3p
